Organism: Arabidopsis thaliana
Source: Gene Ontology annotations
Aspect: biological process
Evidence codes: IBA biological aspect of ancestor; IDA direct assay; IEA electronic annotation; IMP mutant phenotype

Genes annotated directly (4):
- PAO3: acts upstream of or within, IDA PMID:18583528; IDA PMID:20532512 | involved in, IEA
- PAO2: acts upstream of or within, IDA PMID:20532512 | involved in, IEA
- PAO1: acts upstream of or within, IDA PMID:20532512 | involved in, IBA; IEA
- PAO4: acts upstream of or within, IMP PMID:18703589; IDA PMID:20532512 | involved in, IEA

Further genes annotated to more specific terms (7):
- AT1G31690 (Copper amine oxidase family protein)
- AT1G31710 (Copper amine oxidase family protein)
- AT2G42490 (Copper amine oxidase family protein)
- AT3G43670 (Copper amine oxidase family protein)
- AT3G47170 (HXXXD-type acyl-transferase family protein)
- CuAO1 (Copper amine oxidase family protein)
- PAO5

GO term: polyamine catabolic process
The chemical reactions and pathways resulting in the breakdown of polyamines, any organic compound containing two or more amino groups.
Identifier: GO:0006598
Synonyms: polyamine breakdown; polyamine catabolism; polyamine degradation
Parent terms: is a polyamine metabolic process; is a biogenic amine catabolic process
Child terms with annotated genes: putrescine catabolic process (6); spermidine catabolic process (3); spermine catabolic process (5); thermospermine catabolic process (3)
